Gene class: Thyroid gland - Plasma cells (cell type enriched in tissue)
Species: Homo sapiens
Database: Human Protein Atlas

Genes (180):
IGHJ6, IGKV1-39, IGLV1-36, IGHV2-5, IGHV3-35, IGHV4-4, IGLC3, IGHV3OR16-17, IGKV1D-37, IGHV3-49, IGHV5-51, ENSG00000278263, IGHV3-48, IGLV7-46, IGHV1-58, IGKJ2, IGLV3-25, IGKV1D-17, IGLV10-54, IGKV3D-7, IGHV3-7, IGHV3OR16-10, IGHG3, IGLV9-49, IGLJ7,
IGLV4-69, IGKV3-15, IGKV1-33, IGHV1OR21-1, IGHV3-38, P2RX5, IGLV7-43, IGKJ1, IGKV1D-16, IGKV1-37, IGHV3-33, IGKV3D-15, IGHD3-3, IGHV3-30, IGKV4-1, IGLV5-37, IGHV3-73, IGKV1-27, JCHAIN, IGLV4-60, IGHJ4, IGHV7-4-1, PNOC, IGLV2-11, IGHD3-10,
IGHV5-10-1, IGHV3-74, IGKC, IGHV3OR16-8, IGHV4-30-2, IGLC1, IGLV4-3, IGLJ6, IGHV1-3, IGLJ3, DCC, IGLJ1, IGKV2D-30, IGHV1-46, FCRL5, IGKV1D-13, IGLV11-55, IGHV3-64D, IGLV1-51, IGKV3OR2-268, IGHV4-28, IGKV1D-12, IGHG1, IGKV2D-29, IGKV1-5,
IGLV8-61, IGHV4-61, IGHV3-20, IGKV1D-8, IGHV1-2, IGHJ1, IGHV1OR15-9, IGKV1-9, IGHV3-64, IGKV1-16, IGLV3-19, IGLV3-27, IGLV5-45, IGHM, IGKV1D-33, IGHV1OR15-1, IGHD3-9, IGLV3-1, IGKV1D-42, IGHV3OR15-7, IGLV2-23, IGLV6-57, CD79A, IGHV2-70, IGHJ3,
IGLJ2, AMPD1, IGHV8-51-1, IGHG2, IGHD3-22, IGHV3-21, IGKV2D-40, IGHV3-66, IGHJ2, IGKV2-30, IGHV1-18, IGHA1, IGKV5-2, IGLV2-14, IGLV1-44, IGLC2, IGKJ5, IGKV1-17, IGHV1-69-2, IGLV3-22, IGKV2-24, IGHV4-34, IGLV3-21, IGLV5-48, IGHV4-39,
IGKV3D-20, IGKV1D-43, IGLC7, IGHV1-69D, IGLV2-33, CXCL13, IGHA2, IGHV2-26, IGHV3OR16-9, TNFRSF17, IGHJ5, IGKV3-20, IGHV3OR16-12, IGHV3-11, IGHV3-16, IGKV2D-24, IGHV3-72, IGKV1-8, IGKV2-28, MZB1, IGHV1-69, IGHV3-13, IGKV1-6, IGHV3OR16-13, IGKV6-21,
IGHV4-59, IGHV3-23, IGHV3-43, IGKV3D-11, IGLV2-18, IGLV3-10, IGKV6D-21, TNFRSF13B, IGHD3-16, IGLV3-16, IGLV3-9, IGLV1-47, IGHV7-81, IGKV3-7, IGLV1-40, IGKV1-12, IGHV1-45, IGLV2-8, IGHV3-53, IGKV3-11, IGKJ4, IGHV3-15, IGHV2-70D, IGKV2D-28, IGHD2-15,
IGHV6-1, IGHV1-24, IGKJ3, IGKV1D-39, IGKV2-40
